Organism: Homo sapiens
Source: Orphanet rare diseases and associated genes

Associated genes (1):
- CYP26C1 (cytochrome P450 family 26 subfamily C member 1): disease-causing germline mutation(s) (loss of function), PMID:23161670

Disease: Focal facial dermal dysplasia type IV
Focal facial dermal dysplasia type IV (FFDD4) is a rare focal facial dysplasia (FFDD), characterized by congenital isolated preauricular and/or cheek blister scar-like lesions.
Identifier: ORPHA:398189
Parent terms: is a Focal facial dermal dysplasia
